# histone H2AT120 kinase activity (GO:1990244)

Organism: Homo sapiens
Source: miEAA, GO Annotations indirect mature

microRNAs (2):
- hsa-miR-484
- hsa-miR-17-5p
